# PMC2844056__F2

Organism: Homo sapiens
Source: Harmonizome dataset PFOCR Pathway Figure Associations 2023
Set type: pathway

Ingenuity pathway analysis and expression profiles of genes involved in apoptosis that were uniquely up regulated in ER+ cells in response to EPA (Pathway Figure Optical Character Recognition, )

Genes (7):
- CASP3 (caspase 3)
- CASP4 (caspase 4)
- PAWR (pro-apoptotic WT1 regulator)
- PHIP (PHIP subunit of CUL4-Ring ligase complex)
- RAD21 (RAD21 cohesin complex component)
- RPL36 (ribosomal protein L36)
- STAT1 (signal transducer and activator of transcription 1)

Study: PMC2844056
Link: https://pfocr.wikipathways.org/figures/PMC2844056__F2.html
